GO term: 3'-5'-DNA exonuclease activity
Species: Candida parapsilosis CDC317
Database: Gene Ontology annotations
Description: Catalysis of the sequential cleavage of mononucleotides from a free 3' terminus of a DNA molecule.
Identifier: GO:0008296
Synonyms: 3'-5' exodeoxyribonuclease activity; 3'-5'-exodeoxyribonuclease activity
Parent terms: is a 3'-5' exonuclease activity; is a DNA exonuclease activity, producing 5'-phosphomonoesters
Aspect: molecular function
Evidence codes: IEA electronic annotation

Genes annotated directly (1):
- MRE11 (MRX complex nuclease subunit): enables, IEA
